GO term: multivesicular body sorting pathway
Species: Saccharomyces cerevisiae S288C
Database: Gene Ontology annotations
Description: A vesicle-mediated transport process in which transmembrane proteins are ubiquitylated to facilitate their entry into luminal vesicles of multivesicular bodies (MVBs); upon subsequent fusion of MVBs with lysosomes or vacuoles, the cargo proteins are degraded.
Identifier: GO:0071985
Parent terms: is a vesicle-mediated transport
Child terms with annotated genes: endosome transport via multivesicular body sorting pathway (58)
Aspect: biological process
Evidence codes: IEA electronic annotation; IMP mutant phenotype

Genes annotated directly (6):
- ENT3 (Ent3p): involved in, IMP PMID:12967568
- HSE1 (ESCRT-0 subunit protein HSE1): involved in, IMP PMID:17543868
- SNF8 (ESCRT-II subunit protein SNF8): involved in, IEA
- VPS25 (ESCRT-II subunit protein VPS25): involved in, IEA
- VPS27 (ESCRT-0 subunit protein VPS27): involved in, IMP PMID:17543868
- VPS4 (AAA family ATPase VPS4): involved in, IMP PMID:16505166

Complexes and other annotated entities (1):
- VPS4 complex: involved in, IMP PMID:16505166

Further genes annotated to more specific terms (52):
- VPS55 (Vps55p)
- DID2 (Did2p)
- BRO1 (Bro1p)
- COS12 (Cos12p)
- TRE1 (Tre1p)
- VPS68 (Vps68p)
- PKH2 (serine/threonine protein kinase PKH2)
- COS4 (Cos4p)
- COS5 (Cos5p)
- VPS24 (ESCRT-III subunit protein VPS24)
- EAR1 (Ear1p)
- COS9 (Cos9p)
- SNF7 (ESCRT-III subunit protein SNF7)
- GGA2 (phosphatidylinositol 4-phosphate-binding protein)
- PKH1 (serine/threonine protein kinase PKH1)
- VPS20 (ESCRT-III subunit protein VPS20)
- COS6 (Cos6p)
- VPS36 (ESCRT-II subunit protein VPS36)
- SSH4 (Ssh4p)
- MUK1 (guanine nucleotide exchange factor MUK1)
- COS8 (Cos8p)
- CCZ1 (Ccz1p)
- TRE2 (putative zinc metalloprotease)
- DID4 (ESCRT-III subunit protein DID4)
- VPS60 (Vps60p)
- COS7 (Cos7p)
- YPT52 (Rab family GTPase YPT52)
- ENT5 (Ent5p)
- VPS8 (CORVET complex membrane-binding subunit VPS8)
- COS1 (Cos1p)
- GGA1 (ubiquitin-binding protein)
- ELO3 (fatty acid elongase ELO3)
- ELO2 (fatty acid elongase ELO2)
- VTA1 (Vta1p)
- SNA4 (Sna4p)
- SRN2 (ESCRT-I subunit protein SRN2)
- MVB12 (ubiquitin-binding ESCRT-I subunit protein MVB12)
- COS2 (Cos2p)
- CDC48 (AAA family ATPase CDC48)
- SNA2 (Sna2p)
- SEC28 (coatomer subunit epsilon)
- VPS21 (Rab family GTPase VPS21)
- MON1 (guanine nucleotide exchange factor MON1)
- VPS28 (ESCRT-I subunit protein VPS28)
- IST1 (Ist1p)
- SEC27 (coatomer subunit beta')
- COS3 (Cos3p)
- RSP5 (NEDD4 family E3 ubiquitin-protein ligase)
- SNA3 (Sna3p)
- COS10 (Cos10p)
- VPS9 (guanine nucleotide exchange factor VPS9)
- DDI1 (Ddi1p)
